# Oropharyngeal Carcinoma

Organism: Homo sapiens
Source: Enrichr library DisGeNET
Set type: genes associated with a disease
Resource: https://www.disgenet.org

Genes (59):
- ADH1B (alcohol dehydrogenase 1B (class I), beta polypeptide)
- ADH1C (alcohol dehydrogenase 1C (class I), gamma polypeptide)
- ADH5 (alcohol dehydrogenase 5 (class III), chi polypeptide)
- AKT1 (AKT serine/threonine kinase 1)
- ALDH2 (aldehyde dehydrogenase 2 family member)
- APOBEC3A (apolipoprotein B mRNA editing enzyme catalytic subunit 3A)
- ARHGAP24 (Rho GTPase activating protein 24)
- ASS1 (argininosuccinate synthase 1)
- ATR (ATR checkpoint kinase)
- BBC3 (BCL2 binding component 3)
- BCL2 (BCL2 apoptosis regulator)
- CDKN2A (cyclin dependent kinase inhibitor 2A)
- CTTN (cortactin)
- CXCL8 (C-X-C motif chemokine ligand 8)
- DKK1 (dickkopf Wnt signaling pathway inhibitor 1)
- DSP (desmoplakin)
- E2F1 (E2F transcription factor 1)
- E2F4 (E2F transcription factor 4)
- EGFR (epidermal growth factor receptor)
- EPHX1 (epoxide hydrolase 1)
- ERCC1 (ERCC excision repair 1, endonuclease non-catalytic subunit)
- GSTM1 (glutathione S-transferase mu 1)
- GSTM3 (glutathione S-transferase mu 3)
- GSTP1 (glutathione S-transferase pi 1)
- HLA-DQA1 (major histocompatibility complex, class II, DQ alpha 1)
- HLA-DQB1 (major histocompatibility complex, class II, DQ beta 1)
- HLA-DRB1 (major histocompatibility complex, class II, DR beta 1)
- IL10 (interleukin 10)
- IL1A (interleukin 1 alpha)
- IL6 (interleukin 6)
- KRAS (KRas proto-oncogene, GTPase)
- MCL1 (MCL1 apoptosis regulator, BCL2 family member)
- MDM2 (MDM2 proto-oncogene)
- MDM4 (MDM4 regulator of p53)
- MGMT (O-6-methylguanine-DNA methyltransferase)
- MIR122 (microRNA 122)
- MIR21 (microRNA 21)
- MIR499A (microRNA 499a)
- MTAP (methylthioadenosine phosphorylase)
- MVP (major vault protein)
- NAT2 (N-acetyltransferase 2)
- NDRG1 (N-myc downstream regulated 1)
- NEIL2 (nei like DNA glycosylase 2)
- PDCD4 (programmed cell death 4)
- PEG3 (paternally expressed 3)
- PIK3CA (phosphatidylinositol-4,5-bisphosphate 3-kinase catalytic subunit alpha)
- PIK3CB (phosphatidylinositol-4,5-bisphosphate 3-kinase catalytic subunit beta)
- PIK3CD (phosphatidylinositol-4,5-bisphosphate 3-kinase catalytic subunit delta)
- PIK3CG (phosphatidylinositol-4,5-bisphosphate 3-kinase catalytic subunit gamma)
- PLAT (plasminogen activator, tissue type)
- PMAIP1 (phorbol-12-myristate-13-acetate-induced protein 1)
- RRM2B (ribonucleotide reductase regulatory TP53 inducible subunit M2B)
- SIAH1 (siah E3 ubiquitin protein ligase 1)
- TP53 (tumor protein p53)
- TP73 (tumor protein p73)
- TUBB3 (tubulin beta 3 class III)
- WIF1 (Wnt inhibitory factor 1)
- ZBTB32 (zinc finger and BTB domain containing 32)
- ZNF248 (zinc finger protein 248)
